Phenotype: dilated mitochondrion
Species: Mus musculus
Database: Mouse Genome Informatics, Mammalian Phenotype annotations of single-gene genotypes
Description: the luminal space of one or more mitochondria is increased in volume or area, usually with an increase of contained fluid
Identifier: MP:0011632
Synonyms: dilated mitochondria; swollen mitochondria; swollen mitochondrion
Parent terms: is a increased mitochondrial size

Genes whose perturbation gives this phenotype (20):
- Pex1 (peroxisomal biogenesis factor 1): Pex1<tm1.1Hrw>/Pex1<tm1.1Hrw> PMID:31207289
- Mff (mitochondrial fission factor): Mff<Gt(AZ0438)Wtsi>/Mff<Gt(AZ0438)Wtsi> PMID:33476744
- Cacna1s (calcium channel, voltage-dependent, L type, alpha 1S subunit): Cacna1s<tm1.1Arte>/Cacna1s<tm1.1Arte> PMID:26965373
- Ctns (cystinosis, nephropathic): Ctns<tm1Antc>/Ctns<tm1Antc> PMID:12370309
- Dguok (deoxyguanosine kinase): Dguok<tm1.1Anka>/Dguok<tm1.1Anka> PMID:31127938
- Slc8a1 (solute carrier family 8 (sodium/calcium exchanger), member 1): Slc8a1<tm1Yin>/Slc8a1<tm1Yin> PMID:12781968
- Muc2 (mucin 2): Muc2<wnn>/Muc2<wnn> PMID:18318598; Muc2<eey>/Muc2<eey> PMID:18318598
- Atpaf1 (ATP synthase mitochondrial F1 complex assembly factor 1): Atpaf1<em1Cya>/Atpaf1<em1Cya> PMID:34375736
- Hacd2 (3-hydroxyacyl-CoA dehydratase 2): Hacd2<tm1b(EUCOMM)Hmgu>/Hacd2<tm1b(EUCOMM)Hmgu> PMID:36693621
- Hoxa11os (homeobox A11, opposite strand): Hoxa11os<em1Kaf>/Hoxa11os<em1Kaf> PMID:37494932
- Sod1 (superoxide dismutase 1, soluble): Sod1<tm1Leb>/Sod1<tm1Leb> PMID:25036096
- Cmtm3 (CKLF-like MARVEL transmembrane domain containing 3): Cmtm3<em1Wlh>/Cmtm3<em1Wlh> PMID:37229825
- Mtfmt (mitochondrial methionyl-tRNA formyltransferase): Mtfmt<em1Heb>/Mtfmt<em1Heb> PMID:36983072; Mtfmt<em1Heb>/Mtfmt<+> PMID:36983072
- Lrrk2 (leucine-rich repeat kinase 2): Lrrk2<tm1.1Hlme>/Lrrk2<tm1.1Hlme> PMID:25836420
- Orai1 (ORAI calcium release-activated calcium modulator 1): Orai1<Gt(XL922)Byg>/Orai1<Gt(XL922)Byg> PMID:26969191
- Htra2 (HtrA serine peptidase 2): Htra2<tm1.2Hohj>/Htra2<tm1.2Hohj> PMID:25531304
- Mpv17 (MpV17 mitochondrial inner membrane protein): Mpv17/Mpv17 PMID:18818194
- Chdh (choline dehydrogenase): Chdh<tm1Zei>/Chdh<tm1Zei> PMID:20371614
- Lancl1 (LanC (bacterial lantibiotic synthetase component C)-like 1): Lancl1<tm1.1Pfw>/Lancl1<tm1.1Pfw> PMID:35469022
- Gfer (growth factor, augmenter of liver regeneration): Gfer<tm1(KOMP)Mbp>/Gfer<+> PMID:25977511
